# erythema nodosum

Organism: Danio rerio
Source: Alliance of Genome Resources disease annotations
Evidence codes: IEA electronic annotation

A panniculitis that is characterized by sudden onset of painful, erythematous, subcutaneous nodules mainly localized to the pretibial areas. Lesions are usually bilateral and symmetrical, ranging from 1 to 5 cm in diameter.

Associated genes (25):
- bfb (complement component bfb): marker via orthology, IEA based on CFB (Hsa)
- c3a.1 (complement C3a, tandem duplicate 1): marker via orthology, IEA based on C3 (Hsa)
- c3a.2 (complement C3a, tandem duplicate 2): marker via orthology, IEA based on C3 (Hsa)
- c3a.3 (complement C3a, tandem duplicate 3): marker via orthology, IEA based on C3 (Hsa)
- c3a.4 (complement C3a, tandem duplicate 4): marker via orthology, IEA based on C3 (Hsa)
- c3a.6 (complement C3a, tandem duplicate 6): marker via orthology, IEA based on C3 (Hsa)
- c3b.1 (complement C3b, tandem duplicate 1): marker via orthology, IEA based on C3 (Hsa)
- c3b.2 (complement C3b, tandem duplicate 2): marker via orthology, IEA based on C3 (Hsa)
- cfb (complement factor B): marker via orthology, IEA based on CFB (Hsa)
- cfbl (complement factor b, like): marker via orthology, IEA based on CFB (Hsa)
- gstm.1 (glutathione S-transferase mu, tandem duplicate 1): implicated via orthology, IEA based on GSTM1 (Hsa)
- gstm.2 (glutathione S-transferase mu tandem duplicate 2): implicated via orthology, IEA based on GSTM1 (Hsa)
- lta (lymphotoxin alpha (TNF superfamily, member 1)): implicated via orthology, IEA based on LTA (Hsa)
- mhc1uba (major histocompatibility complex class I UBA): implicated via orthology, IEA based on HLA-B (Hsa)
- mhc1uma (major histocompatibility complex class I UMA): implicated via orthology, IEA based on HLA-B (Hsa)
- mhc1zba (major histocompatibility complex class I ZBA): implicated via orthology, IEA based on HLA-B (Hsa)
- mhc1zca (major histocompatibility complex class I ZCA): implicated via orthology, IEA based on HLA-B (Hsa)
- mhc1zda (major histocompatibility complex class I ZDA): implicated via orthology, IEA based on HLA-B (Hsa)
- mhc1zea (major histocompatibility complex class I ZEA): implicated via orthology, IEA based on HLA-B (Hsa)
- mhc1zfa (major histocompatibility complex class I ZFA): implicated via orthology, IEA based on HLA-B (Hsa)
- mhc1zja (major histocompatibility complex class I ZJA): implicated via orthology, IEA based on HLA-B (Hsa)
- tnfa (tumor necrosis factor a (TNF superfamily, member 2)): implicated via orthology, IEA based on LTA (Hsa); IEA based on TNF (Hsa)
- tnfb (tumor necrosis factor b (TNF superfamily, member 2)): implicated via orthology, IEA based on TNF (Hsa); IEA based on LTA (Hsa)
- vdra (vitamin D receptor a): implicated via orthology, IEA based on VDR (Hsa)
- vdrb (vitamin D receptor b): implicated via orthology, IEA based on VDR (Hsa)

Identifier: DOID:0080750
Parent terms: is a panniculitis; is a Drug Eruptions; is a Erythema
